Organism: Homo sapiens
Source: miEAA, GO Annotations mature

microRNAs (3):
hsa-miR-98-5p, hsa-miR-125b-1-3p, hsa-miR-200a-3p

microRNA set: positive regulation of neuron apoptotic process (GO:0043525)
